Organism: Gallus gallus
Source: Gene Ontology annotations
Aspect: biological process
Evidence codes: IEA electronic annotation

Genes annotated directly: involved in, IEA (7):
- ADGRB3 (adhesion G protein-coupled receptor B3)
- C1QL1 (complement C1q like 1)
- ITGB1 (integrin subunit beta 1)
- NGEF (neuronal guanine nucleotide exchange factor)
- PLXNC1 (plexin C1)
- SARM1 (sterile alpha and TIR motif containing 1)
- VANGL2 (VANGL planar cell polarity protein 2)

Further genes annotated to more specific terms (1):
- KCNK13 (potassium two pore domain channel subfamily K member 13)

GO term: regulation of synapse pruning
Any process that modulates the frequency, rate or extent of synapse pruning.
Identifier: GO:1905806
Synonyms: regulation of synapse clearance; regulation of synapse disassembly; regulation of synapse elimination; regulation of synapse removal
Parent terms: is a regulation of synapse organization
Regulates: regulates synapse pruning
Child terms with annotated genes: regulation of excitatory synapse pruning (1)
